Organism: Homo sapiens
Source: Harmonizome dataset PFOCR Pathway Figure Associations 2024
Set type: pathway
Association: protein-pathway associations extracted from figures in published literature
Measurement: association by literature curation

Genes (14):
PTEN, HIF1A, GPI, EIF4E, PDK1, HK2, GLS, GLUD1, TSC2, PGD, PGLS, G6PD, TSC1, RHEB

Gene set: PMC10950892__F2
Shows the benefits of Warburg and molecular signaling (Pathway Figure Optical Character Recognition, )
Study: PMC10950892
Link: https://pfocr.wikipathways.org/figures/PMC10950892__F2.html
